Organism: Candida tropicalis MYA-3404
Source: Gene Ontology annotations
Aspect: molecular function
Evidence codes: IEA electronic annotation

Genes annotated directly: enables, IEA (10):
- COX13
- COX4
- COX5
- COX6
- COX8
- COX9
- CTRG_02762
- CTRG_05195 (uncharacterized protein)
- CTRG_05349 (uncharacterized protein)
- CTRG_05841 (uncharacterized protein)

GO term: cytochrome-c oxidase activity
Catalysis of the reaction: 4 Fe(II)-[cytochrome c] + O2 + 8 H+(in) = 4 Fe(III)-[cytochrome c] + 2 H2O + 4 H+(out).
Identifier: GO:0004129
Synonyms: cytochrome c oxidase activity
Parent terms: is a electron transfer activity; is a proton transmembrane transporter activity; is a oxidoreduction-driven active transmembrane transporter activity; is a oxidoreductase activity, acting on a heme group of donors; is a active monoatomic ion transmembrane transporter activity
